microRNA set: AGUGACU
Species: Gallus gallus
Database: miEAA, miRBase Seed family mature

microRNAs (1):
- gga-miR-1802
